Wasting Syndrome
Homo sapiens, Harmonizome dataset DisGeNET Gene-Disease Associations

Link: https://www.disgenet.org/browser/0/1/0/C0043046
Set type: disease
Association: gene-disease associations curated from genetic association studies
Measurement: genetic association by data aggregation from genome-wide association and other genetic association studies

Genes (25):
- AHR (aryl hydrocarbon receptor)
- BEST1 (bestrophin 1)
- CA12 (carbonic anhydrase 12)
- CCL2 (C-C motif chemokine ligand 2)
- CDC42 (cell division cycle 42)
- CYP21A2 (cytochrome P450 family 21 subfamily A member 2)
- DMD (dystrophin)
- FGF23 (fibroblast growth factor 23)
- FOXP3 (forkhead box P3)
- GDF11 (growth differentiation factor 11)
- GH1 (growth hormone 1)
- HLA-G (major histocompatibility complex, class I, G)
- IL6 (interleukin 6)
- MSTN (myostatin)
- PDCD1 (programmed cell death 1)
- PLG (plasminogen)
- REN (renin)
- SARS1 (seryl-tRNA synthetase 1)
- SARS2 (seryl-tRNA synthetase 2, mitochondrial)
- SERPINA1 (serpin family A member 1)
- SHOX2 (SHOX homeobox 2)
- TNF (tumor necrosis factor)
- TSC22D4 (TSC22 domain family member 4)
- TTR (transthyretin)
- ZNF185 (zinc finger protein 185 with LIM domain)
